CSNK1A1
Homo sapiens, Harmonizome dataset PhosphoSitePlus Substrates of Kinases

casein kinase 1, alpha 1.  (NCBI Entrez Gene Database, 1452)

Link: http://www.ncbi.nlm.nih.gov/gene/1452
Set type: kinase
Association: substrate-kinase associations from low-throughput or high-throughput phosphoproteomics data
Measurement: association by data aggregation

Genes (41):
AHCYL1, APC, ATF1, BACE1, BID, CARD11, CDC25A, CDH1, CDK5, CREB1, CREM, CTNNB1, CTPS2, DEPTOR, ECE1, EIF6, FADD, FOXG1, FOXO1, GJC1, HNRNPC, IFNAR1, KCNIP3, LGALS3, LRP6,
MDM4, NFAT5, NFATC3, PHLPP1, PRKN, RAPGEF2, RHOB, SLC4A1, SNCA, TARDBP, TBX21, TP53, TRPM4, VHL, YWHAQ, YWHAZ
